ABalpaapa
Caenorhabditis elegans, WormBase anatomy annotations

embryonic cell

Identifier: WBbt:0006181
Parent terms: is a embryonic cell

Genes expressed here (6):
- egl-18 (Putative transcription factor egl-18): WBPaper00004833
- elt-6 (Transcription factor elt-6): WBPaper00040986; WBPaper00004833
- pha-4 (Defective pharyngeal development protein 4): WBPaper00040986; WBPaper00031983
- pes-1 (Forkhead box protein pes-1): WBPaper00001926
- hlh-2 (Helix-loop-helix protein hlh-2): WBPaper00002826
- hcp-3 (Histone H3-like centromeric protein hcp-3): uncertain, WBPaper00005281

Genes expressed here: WBPaper00040986 (17):
cdc-5L, ceh-41, ceh-21, sup-37, pbrm-1, nhr-49, hlh-3, R144.3, T22C8.3, C50F7.5, dsl-1, madf-10, C25D7.10, egl-27, lin-26, dhhc-10, fkh-4
